PMC7973386 F1
Homo sapiens, Enrichr library PFOCR Pathways 2023

Study: PMC7973386
Set type: genes read from a pathway figure of a published paper
Resource: https://pfocr.wikipathways.org/

Genes (9):
SIRT1 SIRT4 NAPRT NAMPT SIRT7 SIRT5 SIRT3 SIRT6 NMNAT3
